regulation of neutrophil mediated killing of gram-negative bacterium (GO:0070951)
Mus musculus, miEAA, GO Annotations indirect mature

microRNAs (13):
- mmu-miR-466n-3p
- mmu-miR-297b-3p
- mmu-miR-669m-3p
- mmu-miR-466e-3p
- mmu-miR-466i-3p
- mmu-miR-669f-3p
- mmu-miR-467g
- mmu-miR-466d-3p
- mmu-miR-466f-3p
- mmu-miR-467f
- mmu-miR-362-3p
- mmu-miR-466a-3p
- mmu-miR-329-3p
